GO term: positive regulation of chronic inflammatory response
Species: Rattus norvegicus
Database: Gene Ontology annotations
Description: Any process that activates or increases the frequency, rate, or extent of a chronic inflammatory response.
Identifier: GO:0002678
Synonyms: up regulation of chronic inflammatory response; up-regulation of chronic inflammatory response; upregulation of chronic inflammatory response
Parent terms: is a regulation of chronic inflammatory response; is a positive regulation of inflammatory response
Regulates: positively regulates chronic inflammatory response
Child terms with annotated genes: positive regulation of chronic inflammatory response to antigenic stimulus (2); positive regulation of chronic inflammatory response to non-antigenic stimulus (1)
Aspect: biological process
Evidence codes: IMP mutant phenotype; ISO sequence orthology

Genes annotated directly (2):
- Ido1 (indoleamine 2,3-dioxygenase 1): acts upstream of or within, ISO
- Pde5a (phosphodiesterase 5A): involved in, IMP PMID:19129291

Further genes annotated to more specific terms (3):
Adora2b, Tnf, Lta
